Biliary glycoprotein 1 (CEACAM1)
Therapeutic Target Database, clinical trial target

Gene: CEACAM1
Synonyms: Biliary glycoprotein 1; BGP-1; DE   AltName: CD_antigen=CD66a
Function: Cell adhesion protein that mediates homophilic cell adhesion in a calcium-independent manner (By similarity). Plays a role as coinhibitory receptor in immune response, insulin action and functions also as an activator during angiogenesis. Its coinhibitory receptor function is phosphorylation- and PTPN6 -dependent, which in turn, suppress signal transduction of associated receptors by dephosphorylation of their downstream effectors. Plays a role in immune response, of T cells, natural killer (NK) and neutrophils. Upon TCR/CD3 complex stimulation, inhibits TCR-mediated cytotoxicity by blocking granule exocytosis by mediating homophilic binding to adjacent cells, allowing interaction with and phosphorylation by LCK and interaction with the TCR/CD3 complex which recruits PTPN6 resulting in dephosphorylation of CD247 and ZAP70. Also inhibits T cell proliferation and cytokine production through inhibition of JNK cascade and plays a crucial role in regulating autoimmunity and anti-tumor immunity by inhibiting T cell through its interaction with HAVCR2. Upon natural killer (NK) cells activation, inhibit KLRK1-mediated cytolysis of CEACAM1-bearing tumor cells by trans-homophilic interactions with CEACAM1 on the target cell and lead to cis-interaction between CEACAM1 and KLRK1, allowing PTPN6 recruitment and then VAV1 dephosphorylation. Upon neutrophils activation negatively regulates IL1B production by recruiting PTPN6 to a SYK-TLR4-CEACAM1 complex, that dephosphorylates SYK, reducing the production of reactive oxygen species (ROS) and lysosome disruption, which in turn, reduces the activity of the inflammasome. Downregulates neutrophil production by acting as a coinhibitory receptor for CSF3R by downregulating the CSF3R-STAT3 pathway through recruitment of PTPN6 that dephosphorylates CSF3R (By similarity). Also regulates insulin action by promoting INS clearance and regulating lipogenesis in liver through regulating insulin signaling (By similarity). Upon INS stimulation, undergoes phosphorylation by INSR leading to INS clearance by increasing receptor-mediated insulin endocytosis. This inernalization promotes interaction with FASN leading to receptor-mediated insulin degradation and to reduction of FASN activity leading to negative regulation of fatty acid synthesis. INSR-mediated phosphorylation also provokes a down-regulation of cell proliferation through SHC1 interaction resulting in decrease coupling of SHC1 to the MAPK3/ERK1-MAPK1/ERK2 and phosphatidylinositol 3-kinase pathways (By similarity). Functions as activator in angiogenesis by promoting blood vessel remodeling through endothelial cell differentiation and migration and in arteriogenesis by increasing the number of collateral arteries and collateral vessel calibers after ischemia. Also regulates vascular permeability through the VEGFR2 signaling pathway resulting in control of nitric oxide production (By similarity). Downregulates cell growth in response to EGF through its interaction with SHC1 that mediates interaction with EGFR resulting in decrease coupling of SHC1 to the MAPK3/ERK1-MAPK1/ERK2 pathway (By similarity). Negatively regulates platelet aggregation by decreasing platelet adhesion on type I collagen through the GPVI-FcRgamma complex (By similarity). Inhibits cell migration and cell scattering through interaction with FLNA; interfers with the interaction of FLNA with RALA. Mediates bile acid transport activity in a phosphorylation dependent manner (By similarity). Negatively regulates osteoclastogenesis (By similarity).

Drugs by highest clinical status
Phase 1/2: CM24
Phase 1: NEO-201
